# type I terminal bouton

Organism: Drosophila melanogaster
Source: FlyBase phenotype annotations (phenotypic class, or the anatomical structure affected)

Genes whose perturbation gives this phenotype (2):
- Lrrk (Leucine-rich repeat kinase): Lrrk<e03680> (third instar larval stage) PMID:28482024
- Vps35 (Vacuolar protein sorting 35): Vps35<MH20> (third instar larval stage) PMID:28482024
